Gene list: PANC1005
Species: Homo sapiens
Database: Harmonizome dataset CCLE Cell Line Gene Expression Profiles
Description: disease: adenocarcinoma; same patient as PL45 (Cell Line Ontology, CLO_0008380)
Set type: cell line
Association: gene-cell line associations by differential expression of gene across cell lines
Measurement: gene expression by microarray

High expression (167):
PGBD4 HS3ST1 SPOP HEXA-AS1 MAP2K1 TMUB2 CYB5R5 DHDH PSORS1C2 CST6 DCTN5 IFIT2 PNPO TRIM8 SAMD12 PHB1 CYSRT1 ORMDL2 MRPL27 LIPA TUBG1 PSORS1C1 PYCR3 SPTLC1 PSMB3
CHMP1A MYH16 BSPRY TMEM170A PDK2 SAV1 CIRBP-AS1 TLCD1 GIPC1 TSPYL3 ANKRD40 PSME3 C11orf68 ZFTRAF1 CTBP1-DT NBR1 MTHFSD PACRGL FER1L4 ACSF2 PALB2 PHF19 SMIM15 TADA2A SLC9C2
MARVELD3 APRT INTS14 ACP1 DPY19L2P3 RASA1 LOC100506860 GPR61 CISD3 RNF39 CCDC85B G6PC3 GJB3 WNT3 NPEPPS NAPRT TAF10 OASL HROB CDC14B TRMT112 SLC35B1 AP2B1 RDM1 EIPR1
FTCDNL1 FOXL1 ERI2 MESP1 FKBP1A TMBIM6 IFI35 SLC25A39 C8A DCAF16 SH2D3A MRTFB TENT4B TMEM101 CCDC43 UNC13D TAF5L LIFR-AS1 AAMP MCM4 COASY MIEF2 SH3YL1 MAGIX MLX
EEF1AKMT2 SPG7 HEATR4 TRIM59 YTHDF3 UCA1 EPHX3 PROZ LRRC57 SNX12 CFLAR-AS1 CLMB ARHGAP23 KLHL36 NUDT21 FAM66C CRH RPE RALB AZIN1 NANOS1 NAGS EFTUD2 PPP4C ACBD4
DNAJC7 MEAK7 ANXA9 SERPINB6 C19orf25 NFAT5 CD163 SPRYD4 TUBGCP2 RGL3 PHKA1-AS1 CD2BP2 IWS1 SFTA2 WFDC2 UBE2K FAM201A LRRC42 TMEM219 PRRG1 TRIM14 PAGR1 RRM1 PHKG2 MTAP
SMIM7 TRMT5 CHRNB3 ZNF557 JARID2-AS1 CGAS INSIG2 C19orf18 POLM AGFG2 MMRN2 DUSP14 TMEM18 UBE2W EEF1D SBNO2 EPN3

Low expression (132):
STX8, LOC151760, OR10A5, TBXAS1, NKX2-1-AS1, NRROS, PKD1L1-AS1, LINC00687, PIPOX, PBRM1, USP48, KCNJ11, RAP2A, COX11, STRIP1, GRIA1, ZNF213, SLC1A4, HMGB1, TMEFF2, TMPRSS15, ABRAXAS1, RPGR, TMEM212, ZNF471,
RAB33B, IFNAR1, TTTY14, BLMH, PCDH10, UBL3, LOC400548, SPMIP2, DAPL1, ADH4, CD247, TCP11, SLC4A7, NXPH3, KDM2B, SLX4, ACADM, LINC00862, MAGEC3, EP300, CDH15, RNF8, CLCN6, RABEP1, IGLV3-10,
SAXO4, MGAT5, PKDCC, AGO1, CASC15, SYN3, NLRP12, HECTD3, ADAM21, CRAMP1, MGARP, ZNF556, FGF20, GABRQ, LOC400794, LOC100505918, MUC17, MC5R, USP33, FGL1, TNP2, CREM, SESN2, MYH7B, SPART-AS1,
PCP4, SZT2, TSPEAR-AS2, TMEM167B, MS4A5, IMPDH1, LINC00317, DHRS4-AS1, HOXD4, SRP54, ATP6V0B, RSBN1, TPST2, KIRREL2, GOLGA7, TMEM272, GLI1, WDR47, C1orf52, TRIM35, DVL3, PCDH19, MYH1, MAGED2, GPIHBP1,
CLEC1A, SH3PXD2A, MIB1, AGO3, AQP8, LOC340107, PPM1M, CELSR2, COMMD3, DDR2, PPP3CB, CA7, TNNT3, TAAR1, PITPNA, TACC1, MARK3, NNT, TTC3, IL36G, LINGO2, SRPRB, EIF1B, PTPRZ1, TCEAL7,
CCDC106, OR51E1, CLEC4F, TTL, BNIP3, KSR2, SLC51B
